Apoptosis of Mantle Cell Deregulation
Homo sapiens, Enrichr library Elsevier Pathway Collection

Set type: genes taking part in a curated pathway
Resource: http://www.transgene.ru/disease-pathways/

Genes (17):
- AKT1 (AKT serine/threonine kinase 1)
- BAD (BCL2 associated agonist of cell death)
- BAX (BCL2 associated X, apoptosis regulator)
- BCL2 (BCL2 apoptosis regulator)
- BCL2L1 (BCL2 like 1)
- BCL2L11 (BCL2 like 11)
- BID (BH3 interacting domain death agonist)
- BIRC5 (baculoviral IAP repeat containing 5)
- CASP10 (caspase 10)
- CASP8 (caspase 8)
- CASP9 (caspase 9)
- CFLAR (CASP8 and FADD like apoptosis regulator)
- FADD (Fas associated via death domain)
- MCL1 (MCL1 apoptosis regulator, BCL2 family member)
- MDM2 (MDM2 proto-oncogene)
- TP53 (tumor protein p53)
- XIAP (X-linked inhibitor of apoptosis)
